Dendroaspis jamesoni jamesoni: curated Gene Ontology annotations
Source: UniProt-GOA
Evidence codes: EXP inferred from experiment

extracellular region (cellular component, GO:0005576)
- P0DQP2 (Venom protein SynTx): located in, EXP PMID:33000863
